Organism: Mus musculus
Source: miEAA, GO Annotations indirect mature

microRNAs (57):
- mmu-miR-1195
- mmu-miR-122-5p
- mmu-miR-124-3p
- mmu-miR-124-5p
- mmu-miR-128-3p
- mmu-miR-129-1-3p
- mmu-miR-129-2-3p
- mmu-miR-129-5p
- mmu-miR-132-3p
- mmu-miR-141-3p
- mmu-miR-149-5p
- mmu-miR-15a-5p
- mmu-miR-17-5p
- mmu-miR-1896
- mmu-miR-1897-5p
- mmu-miR-1904
- mmu-miR-1928
- mmu-miR-1948-3p
- mmu-miR-1960
- mmu-miR-212-3p
- mmu-miR-221-3p
- mmu-miR-222-3p
- mmu-miR-297a-5p
- mmu-miR-297b-5p
- mmu-miR-297c-5p
- mmu-miR-302c-3p
- mmu-miR-3064-5p
- mmu-miR-3065-5p
- mmu-miR-3085-3p
- mmu-miR-3089-5p
- mmu-miR-3102-3p
- mmu-miR-3112-5p
- mmu-miR-329-3p
- mmu-miR-340-5p
- mmu-miR-34b-5p
- mmu-miR-3572-3p
- mmu-miR-362-3p
- mmu-miR-362-5p
- mmu-miR-376c-3p
- mmu-miR-425-5p
- mmu-miR-450b-5p
- mmu-miR-466d-5p
- mmu-miR-466i-5p
- mmu-miR-466k
- mmu-miR-466l-5p
- mmu-miR-5101
- mmu-miR-5129-5p
- mmu-miR-544-3p
- mmu-miR-574-5p
- mmu-miR-665-3p
- mmu-miR-669b-5p
- mmu-miR-705
- mmu-miR-7a-5p
- mmu-miR-7b-5p
- mmu-miR-804
- mmu-miR-875-3p
- mmu-miR-9-5p

microRNA set: cell-cell junction assembly (GO:0007043)
